# ipratropium

Organism: Homo sapiens
Source: Probes & Drugs

Targets (8):
- CHRM1 (cholinergic receptor muscarinic 1): antagonist; biochemical pActivity 9.55; cellular pActivity 8.58
- CHRM2 (cholinergic receptor muscarinic 2): antagonist; biochemical pActivity 9.55; cellular pActivity 8.9
- CHRM3 (cholinergic receptor muscarinic 3): antagonist; biochemical pActivity 9.55; cellular pActivity 9.52
- CHRM4 (cholinergic receptor muscarinic 4): antagonist; biochemical pActivity 9.2; cellular pActivity 9.42
- CHRM5 (cholinergic receptor muscarinic 5): antagonist; biochemical pActivity 8.8; cellular pActivity 8.98
- FFP: biochemical pActivity 4.45
- KMT2A (lysine methyltransferase 2A): biochemical pActivity 4.5
- MEN1 (menin 1): biochemical pActivity 4.5
